EEF1E1 (Homo sapiens): relations recorded in curated interaction databases

EEF1E1 interacts with AAR2 (BioGRID) [PMID 28515276]; AIMP1 (IntAct/BioGRID/HPRD) [PMID 12729910, 22863883, 22939629, 26344197, 28514442, 33961781 and 1 more]; AIMP2 (BioGRID/HPRD) [PMID 12729910, 22863883, 22939629, 26344197, 35831314]; AP1M1 (BioGRID) [PMID 35831314]; AP1S1 (BioGRID) [PMID 35831314]; ARAF (BioGRID) [PMID 29777862]; ARF6 (IntAct) [PMID 17353931]; ARHGAP29 (IntAct/BioGRID) [PMID 32203420]; ASXL2 (BioGRID) [PMID 36180891]; ATM (BIND/HPRD) [PMID 15680327]; ATP6V1A (BioGRID) [PMID 26344197]; ATP6V1B2 (BioGRID) [PMID 26344197]; ATR (BIND/HPRD) [PMID 15680327]; AXL (IntAct/BioGRID) [PMID 35384245]; BAP1 (BioGRID) [PMID 35446349]; BLK (IntAct/BioGRID) [PMID 25852190]; CALCOCO2 (IntAct/BioGRID) [PMID 25416956]; CAPZB (BioGRID) [PMID 35271311]; CCAR2 (BioGRID) [PMID 22863883]; CDC42 (BioGRID) [PMID 31478661]; CDK7 (BioGRID) [PMID 36042349]; CFTR (IntAct) [PMID 36012204]; CHAMP1 (IntAct/BioGRID) [PMID 26496610]; CIAPIN1 (BioGRID) [PMID 26344197]; CIT (BioGRID) [PMID 31586073].
EEF1E1 interacts with COX15 (IntAct/BioGRID) [PMID 29128334]; CTSL (BioGRID) [PMID 34709727]; CUL3 (BioGRID) [PMID 35563538]; DARS1 (BioGRID/HPRD) [PMID 12729910, 22863883, 22939629, 26344197, 35831314]; DDRGK1 (BioGRID) [PMID 32807901]; DLD (IntAct/BioGRID) [PMID 29128334]; DNAJA1 (BioGRID) [PMID 22863883]; DPYSL2 (BioGRID) [PMID 35831314]; E2F1 (BIND) [PMID 12808131]; EFTUD2 (BioGRID) [PMID 28515276]; EGLN3 (BioGRID) [PMID 26972000]; EIF1B (IntAct) [PMID 17353931]; EIF2S1 (BioGRID) [PMID 22863883]; EIF2S3 (BioGRID) [PMID 22863883]; EIF4G1 (BioGRID) [PMID 22863883]; ENG (IntAct/BioGRID) [PMID 31540324]; EPRS1 (BioGRID/HPRD) [PMID 12729910, 22939629, 26344197, 35831314]; FBXW7 (BioGRID) [PMID 33658012]; FLT3 (IntAct/BioGRID) [PMID 35384245]; GARS1 (BioGRID) [PMID 35831314]; H4C1 (BioGRID) [PMID 30804502]; H4C11 (BioGRID) [PMID 30804502]; H4C12 (BioGRID) [PMID 30804502]; H4C13 (BioGRID) [PMID 30804502]; H4C14 (BioGRID) [PMID 30804502].
EEF1E1 interacts with H4C15 (BioGRID) [PMID 30804502]; H4C16 (BioGRID) [PMID 30804502]; H4C2 (BioGRID) [PMID 30804502]; H4C3 (BioGRID) [PMID 30804502]; H4C4 (BioGRID) [PMID 30804502]; H4C5 (BioGRID) [PMID 30804502]; H4C6 (BioGRID) [PMID 30804502]; H4C8 (BioGRID) [PMID 30804502]; H4C9 (BioGRID) [PMID 30804502]; HEXIM1 (BioGRID) [PMID 29845934]; HIF1AN (BioGRID) [PMID 26972000]; HNRNPA2B1 (BioGRID) [PMID 22863883]; HSD17B10 (IntAct/BioGRID) [PMID 29128334]; HUWE1 (BioGRID) [PMID 25147182]; IARS1 (BioGRID/HPRD) [PMID 12729910, 22863883, 22939629, 26344197, 33961781, 35831314]; INPP4B (BioGRID) [PMID 35831314]; IQGAP1 (BioGRID) [PMID 22863883]; ITFG1 (BioGRID) [PMID 25437307]; ITGA4 (BioGRID) [PMID 22623428]; JMJD6 (IntAct/BioGRID) [PMID 24981860]; JUN (IntAct) [PMID 25609649]; KARS1 (IntAct/BioGRID/HPRD) [PMID 12729910, 22939629, 26344197, 28514442, 33961781, 35831314]; KAT6A (BioGRID) [PMID 36180891]; KRT17 (BioGRID) [PMID 29859926]; L1TD1 (IntAct) [PMID 25702638].
EEF1E1 interacts with LARP7 (BioGRID) [PMID 29845934]; LARS1 (IntAct/BioGRID/HPRD) [PMID 12729910, 26344197, 27684187, 28514442, 33961781, 35831314]; LRRK2 (IntAct) [PMID 31046837]; MAB21L2 (IntAct/BioGRID) [PMID 30833792]; MAP3K14 (IntAct/BioGRID) [PMID 30833792]; MAPT (IntAct) [PMID 35063084]; MARCKS (BioGRID) [PMID 34079125]; MARS1 (IntAct/DIP/BioGRID/HPRD) [PMID 12729910, 22863883, 22939629, 24212136, 26344197, 35831314]; MAT2A (BioGRID) [PMID 35831314]; MAX (BIND) [PMID 12808131]; MCM2 (BioGRID) [PMID 25963833]; MED4 (IntAct/BioGRID) [PMID 25281560]; MEPCE (BioGRID) [PMID 29845934]; MST1R (IntAct/BioGRID) [PMID 35384245]; MTA2 (IntAct/BioGRID) [PMID 31980649]; MTSS1 (BioGRID) [PMID 35122005]; MYC (BIND) [PMID 12808131]; NAT9 (IntAct/BioGRID) [PMID 21516116, 25416956]; NCAPH (BioGRID) [PMID 35271311]; NFX1 (BioGRID) [PMID 31059266]; P2RY6 (IntAct/BioGRID) [PMID 30833792]; PDHA1 (IntAct/BioGRID) [PMID 29128334]; PIH1D1 (BioGRID) [PMID 28515276]; PKN2 (IntAct/BioGRID) [PMID 26496610]; PLEKHA4 (BioGRID) [PMID 31091453].
EEF1E1 interacts with PLEKHF2 (BioGRID) [PMID 35831314]; PRKN (BioGRID) [PMID 35256949]; QARS1 (IntAct/BioGRID/HPRD) [PMID 12729910, 22863883, 22939629, 26344197, 28514442, 33961781 and 1 more]; RABGGTA (BioGRID) [PMID 35271311]; RAF1 (IntAct/BioGRID) [PMID 26496610, 37045861]; RANBP1 (BioGRID) [PMID 35831314]; RARS1 (IntAct/BioGRID/HPRD) [PMID 12729910, 22939629, 26344197, 28514442, 33961781, 35831314]; RECQL4 (BioGRID) [PMID 29229926]; RNASEH2C (BioGRID) [PMID 26344197]; RNF113A (BioGRID) [PMID 35819319]; RPL13 (BioGRID) [PMID 22863883]; RPL15 (BioGRID) [PMID 22863883]; RPL18 (BioGRID) [PMID 22863883]; RPL21 (BioGRID) [PMID 22863883]; RPL23A (BioGRID) [PMID 22863883]; RPL24 (BioGRID) [PMID 22863883]; RPL26 (BioGRID) [PMID 22863883]; RPL27A (BioGRID) [PMID 22863883]; RPL36 (BioGRID) [PMID 22863883]; RPL7A (BioGRID) [PMID 22863883]; RPLP0 (BioGRID) [PMID 22863883]; SDCBP (IntAct/BioGRID) [PMID 26186194, 28514442, 33961781]; SNAI1 (BioGRID) [PMID 29331416]; SOAT1 (IntAct/BioGRID) [PMID 29128334]; STRN (IntAct/BioGRID) [PMID 26496610].
EEF1E1 interacts with TAF1 (BIND) [PMID 12808131]; TAGLN (IntAct) [PMID 32774160]; TAX1BP1 (BioGRID) [PMID 33545068]; TIPARP (BioGRID) [PMID 35439318]; TOMM70 (IntAct) [PMID 36217030]; TRIM67 (BioGRID) [PMID 36215168]; TWF1 (BioGRID) [PMID 26344197]; UBA1 (BioGRID) [PMID 26344197, 35831314]; UBQLN1 (BioGRID) [PMID 33277362]; UFL1 (BioGRID) [PMID 32807901]; VCAM1 (IntAct) [PMID 22623428]; VDAC1 (IntAct/BioGRID) [PMID 29128334]; VIRMA (BioGRID) [PMID 29507755]; WWP2 (BioGRID) [PMID 31048545]; XPO1 (BioGRID) [PMID 35831314]; ZC3H18 (BioGRID) [PMID 29298432]; ZDHHC5 (IntAct) [PMID 31402609]; ZRANB1 (BioGRID) [PMID 35944360].
EEF1E1 is in a complex with AIMP1 (IntAct/CORUM) [PMID 14681455, 16169847, 19131329, 32644155]; AIMP2 (IntAct/CORUM) [PMID 14681455, 16169847, 19131329, 32644155]; DARS1 (IntAct/CORUM) [PMID 14681455, 16169847, 19131329, 32644155]; EPRS1 (IntAct/CORUM) [PMID 14681455, 16169847, 19131329, 32644155]; IARS1 (IntAct/CORUM) [PMID 14681455, 16169847, 19131329, 32644155]; KARS1 (IntAct/CORUM) [PMID 14681455, 16169847, 19131329, 32644155]; LARS1 (IntAct/CORUM) [PMID 14681455, 16169847, 19131329, 32644155]; MARS1 (IntAct/CORUM) [PMID 14681455, 16169847, 19131329, 32644155]; QARS1 (IntAct/CORUM) [PMID 14681455, 16169847, 19131329, 32644155]; RARS1 (IntAct/CORUM) [PMID 14681455, 16169847, 19131329, 32644155].